Combined Immunodeficiency
Homo sapiens, PanelApp Australia gene panels (green: diagnostic grade; amber: borderline; red: low evidence)

This panel contains genes that cause combined immunodeficiencies with associated or syndromic features, including genes classified by the International Union of Immunological Societies Inborn Errors of Immunity Committee (July 2024 update). These include genes that fall into the following subcategories: - Immunodeficiency with Congenital Thrombocytopenia - DNA Repair Defects - Thymic Defects with Additional Congenital Anomalies - Immuno-osseous Dysplasias - Hyper IgE Syndromes (HIES) - Defects of Vitamin B12 and Folate Metabolism - Anhidrotic Ectodermodysplasia with Immunodeficiency (EDA-ID) - Calcium Channel Defects - Other Combined immunodeficiencies with syndromic features - Combined Immunodeficiencies Generally Less Profound than Severe Combined Immunodeficiency (Immunodeficiencies affecting cellular and humoral immunity) This panel was originally developed by Dr Vanessa Bryant (Walter and Eliza Hall Institute) and Dr Charlotte Slade (Royal Melbourne Hospital) for the Melbourne Genomics Immunology Flagship.

Parent terms: is a Immunological disorders

Genes on the panel (174):
- MTHFD1: green, (biallelic; Combined immunodeficiency and megaloblastic anemia with or without hyperhomocysteinaemia MIM # 617780; Decreased Ig levels) PMID:32414565 PMID:19033438
- RHOH: amber, (biallelic; {?Epidermodysplasia verruciformis, susceptibility to, 4}, MIM# 618307) PMID:22850876 PMID:27574848
- TAP2: green, (biallelic; MHC class I deficiency 2, MIM#	620813; Bare lymphocyte syndrome, type I, due to TAP2 deficiency MIM# 604571) PMID:7517574 PMID:9232449
- MYSM1: green, (biallelic; Bone marrow failure syndrome 4, MIM#618116) PMID:24288411 PMID:28115216
- MAP3K14: green, (biallelic; Immunodeficiency 112, MIM# 620449; NIK deficiency) PMID:25406581 PMID:29230214
- TKFC (triokinase and FMN cyclase): red, (biallelic; Inborn error of immunity, MONDO:0003778, TKFC-related) PMID:38697782
- RELA: green, (monoallelic; Mucocutaneous ulceration, chronic, MIM#	618287; Impaired NFkB activation) PMID:28600438 PMID:29305315
- POLD1: green, (biallelic; Immunodeficiency 120, MIM# 620836; Low CD4 T cells) PMID:31629014 PMID:31449058
- EXTL3: green, (biallelic; Immunoskeletal dysplasia with neurodevelopmental abnormalities, MIM#	617425) PMID:28132690 PMID:28148688
- PTCRA (pre T cell antigen receptor alpha): green, (biallelic; Immunodeficiency 126, MIM# 620931) PMID:38422122
- TGFBR1 (transforming growth factor beta receptor 1): green, (monoallelic; Loeys-Dietz syndrome 1 MIM#609192) PMID:24333532 PMID:23884466
- GTF3A: green, (biallelic; herpes simplex encephalitis MONDO:0012521) PMID:36399538
- TERC: amber, (monoallelic; Dyskeratosis congenita, autosomal dominant 1, MIM# 127550)
- ZBTB24: green, (biallelic; Immunodeficiency-centromeric instability-facial anomalies syndrome 2 MIM# 614069; Facial dysmorphic features) PMID:21596365 PMID:21906047
- PGM3: green, (biallelic; Immunodeficiency 23, MIM# 615816; PGM3-CDG, MONDO:0014353) PMID:30578875 PMID:31231132
- CD40: green, (biallelic; Immunodeficiency with hyper-IgM, type 3, MIM#	606843) PMID:11675497 PMID:12915844
- CD28: amber, (biallelic; Immunodeficiency-123 with HPV-related verrucosis (IMD123), MIM#620901) PMID:34214472
- STAT6: green, (monoallelic; hyper-IgE syndrome MONDO:0018037) PMID:36884218 PMID:36758835
- ICOS: green, (biallelic; Immunodeficiency, common variable, 1 MIM# 607594; recurrent bacterial respiratory/gastrointestinal infections) PMID:12577056 PMID:15507387
- NBN: green, (biallelic; Nijmegen breakage syndrome, MIM#251260)
- ITPR3: green, (both monoallelic and biallelic; Combined immunodeficiency, MONDO:0015131, ITPR3-related; Immunodeficiency 133 with ectodermal dysplasia with or without peripheral neuropathy, MIM# 621254) PMID:36302985 PMID:36302985
- TBX1: green, (monoallelic; DiGeorge syndrome MIM# 188400; Velocardiofacial syndrome MIM# 192430) PMID:20301696 PMID:31830774
- SMARCAL1: green, (biallelic; Schimke immune-osseous dysplasia MIM# 242900; T cell deficiency) PMID:20301550 PMID:17089404
- STAT5B: green, (both monoallelic and biallelic; Growth hormone insensitivity with immunodeficiency, MIM# 245590) PMID:29844444
- DCLRE1B: red, (unknown; Dyskeratosis congenita and Hoyeraal-Hreidarsson (HH) syndrome) PMID:20479256 PMID:21647296
- KDM6A: green, (x-linked; Kabuki syndrome 2 MIM#300867) PMID:31363182 PMID:32048120
- ARPC5: green, (biallelic; Immunodeficiency 133 with autoimmunity and autoinflammation, MIM# 620565) PMID:37349293 PMID:37382373
- DIAPH1: green, (biallelic; Progressive microcephaly-seizures-cortical blindness-developmental delay syndrome, MONDO:0014714; Combined Immune deficiency)
- WAS (WASP actin nucleation promoting factor): green, (x-linked; Neutropaenia, severe congenital, X-linked MIM# 300299; Wiskott-Aldrich syndrome MIM# 301000) PMID:11242115 PMID:19006568
- PARN: green, (biallelic; Dyskeratosis congenita, autosomal recessive 6, MIM# 616353) PMID:25893599 PMID:26342108
- CD8A: amber, (biallelic; CD8 deficiency, familial, MIM# 608957) PMID:11435463 PMID:17658607
- RAC2: green, (both monoallelic and biallelic; Immunodeficiency 73A with defective neutrophil chemotaxix and leukocytosis MIM# 608203; Immunodeficiency 73C with defective neutrophil chemotaxis and hypogammag) PMID:21167572 PMID:10758162
- RMRP: green, (biallelic; Cartilage hair hypoplasia (CHH) MIM#250250; shortened limbs) PMID:16244706 PMID:21396580
- IL6ST: green, (both monoallelic and biallelic; Hyper-IgE recurrent infection syndrome 4, autosomal recessive, MIM# 618523; Stuve-Wiedemann syndrome 2, MIM# 619751: skeletal dysplasia, neonatal lung dysfuncti) PMID:28747427 PMID:30309848
- SKIC3: green, (biallelic; Trichohepatoenteric syndrome 1, MIM#	222470; Respiratory infections) PMID:21120949 PMID:20176027
- IL2RG (interleukin 2 receptor subunit gamma): green, (x-linked; Combined immunodeficiency, X-linked, moderate MIM# 312863; Severe combined immunodeficiency, X-linked MIM# 300400) PMID:20301584 PMID:8462096
- NFE2L2: green, (monoallelic; Immunodeficiency, developmental delay, and hypohomocysteinemia, MIM#	617744; Recurrent respiratory and skin infection) PMID:29018201
- CDCA7: green, (biallelic; Immunodeficiency-centromeric instability-facial anomalies syndrome 3, MIM#	616910) PMID:26216346
- STK4: green, (biallelic; T-cell immunodeficiency, recurrent infections, autoimmunity, and cardiac malformations MIM# 614868; CD4/CD8 lymphopaenia) PMID:22294732 PMID:26117625
- COPG1: amber, (biallelic; Immunodeficiency 128, MIM# 620983)
- POLE: green, (biallelic; FILS syndrome, MIM# 615139; IMAGE-I syndrome, MIM# 618336) PMID:30503519 PMID:23230001
- SGPL1 (sphingosine-1-phosphate lyase 1): green, (biallelic; Sphingosine Phosphate Lyase Insufficiency Syndrome; RENI syndrome (MIM#617575)) PMID:33074640
- CHUK: green, (biallelic; Combined immunodeficiency, MONDO:0015131, CHUK-related) PMID:34533979
- NFKBID: red, (unknown) PMID:26973645 PMID:25347393
- PNP: green, (biallelic; Immunodeficiency due to purine nucleoside phosphorylase deficiency MIM# 613179; Autoimmune hemolytic anaemia) PMID:22132981 PMID:9122228
- RELB: green, (biallelic; Immunodeficiency 53, MIM#	617585; T cells: normal number, poor diversity, poor function) PMID:7834753 PMID:26385063
- RBCK1 (RANBP2-type and C3HC4-type zinc finger containing 1): green, (biallelic; Polyglucosan body myopathy 1 with or without immunodeficiency MIM# 615895; muscular weakness) PMID:29260357 PMID:29695863
- ZBTB7B: amber, (monoallelic; Inborn error of immunity, MONDO:0003778, ZBTB7B-related)
- FNIP1: green, (biallelic; Immunodeficiency 93 and hypertrophic cardiomyopathy, MIM# 619705) PMID:32181500 PMID:32905580
- RNF168: green, (biallelic; RIDDLE syndrome MIM# 611943; Radiosensitivity) PMID:19203578 PMID:21394101
- TAP1: green, (biallelic; Bare lymphocyte syndrome, type I MIM#604571; Low CD8) PMID:28161407 PMID:10074494
- SLC46A1: green, (biallelic; Folate malabsorption, hereditary MIM# 229050; Decreased Ig levels) PMID:20301716
- CHD7: green, (monoallelic; CHARGE syndrome MIM# 214800; Hypogonadotropic hypogonadism 5 with or without anosmia MIM# 612370) PMID:15300250 PMID:26551301
- DKC1 (dyskerin pseudouridine synthase 1): green, (x-linked; Dyskeratosis congenita, X-linked MIM# 305000; Bone marrow failure, pulmonary & hepatic fibrosis, nail dystrophy, leukoplakia, reticulate skin pigmentation) PMID:9590285 PMID:24914498
- MYB: amber, (monoallelic; combined immunodeficiency, MONDO:0015131) PMID:20130238 PMID:27577878
- MOGS: green, (biallelic; Congenital disorder of glycosylation, type IIb, MIM#	606056; Severe hypogammaglobulinaemia) PMID:10788335 PMID:24716661
- NFKB1: green, (monoallelic; Immunodeficiency, common variable, 12 MIM# 616576; Normal-low IgG, IgA, IgM) PMID:26279205 PMID:32278790
- LCP1: green, (monoallelic; Combined immunodeficiency, MONDO:0015131, LCP1-related) PMID:40510848
- NSMCE3: green, (biallelic; Lung disease, immunodeficiency, and chromosome breakage syndrome, MIM#617241) PMID:27427983 PMID:40728043
- ICOSLG: amber, (biallelic; Immunodeficiency 119, MIM# 620825; Combined immunodeficiency) PMID:31532372 PMID:30498080
- HTRA2 (HtrA serine peptidase 2): green, (biallelic; 3-methylglutaconic aciduria, type VIII, MIM#	617248)
- ORAI1: green, (biallelic; Immunodeficiency 9, MIM# 612782) PMID:31448844
- DOCK8: green, (biallelic; Hyper-IgE recurrent infection syndrome, autosomal recessive MIM# 243700; T cell Lymphopaenia) PMID:19776401 PMID:20622910
- LCP2: green, (biallelic; Immunodeficiency 81, MIM# 619374)
- TCN2: green, (biallelic; Transcobalamin II deficiency MIM# 275350; Decreased Ig levels) PMID:32841161 PMID:33023511
- GNAI2: green, (monoallelic; Syndromic disease MONDO:0002254, GNAI2-related) PMID:31036916 PMID:40926810
- SEMA3E: red, (monoallelic; CHARGE syndrome, MIM# 214800) PMID:15235037 PMID:28634005
- ZNF341: green, (biallelic; Hyper-IgE recurrent infection syndrome 3, autosomal recessive, MIM#	618282; Mild facial dysmorphism) PMID:29907691 PMID:29907690
- ARPC1B: green, (biallelic; Platelet abnormalities with eosinophilia and immune-mediated inflammatory disease	617718) PMID:28368018 PMID:33679784
- TLR8: green, (x-linked; Immunodeficiency 98 with autoinflammation, X-linked, MIM# 301078) PMID:33512449
- IKZF1: green, (monoallelic; Immunodeficiency, common variable, 13 MIM# 616873; recurrent bacterial respiratory infections) PMID:21548011 PMID:26981933
- IL7R: green, (biallelic; severe combined immunodeficiency 104 MIM#608971) PMID:9843216 PMID:19890784
- MAN2B2: amber, (biallelic; Congenital disorder of glycosylation, MONDO:0015286, MAN2B2-related; Combined Immune deficiency) PMID:38622837 PMID:35637269
- HELLS: green, (biallelic; Immunodeficiency-centromeric instability-facial anomalies syndrome 4, MIM#616911) PMID:26216346
- RAD50 (RAD50 double strand break repair protein): green, (biallelic; Nijmegen breakage syndrome-like disorder, MIM# 613078; Hypogammaglobulinaemia)
- TNFRSF4: red, (biallelic; Immunodeficiency 16, MIM# 615593) PMID:23897980
- NFKB2: green, (monoallelic; Immunodeficiency, common variable, 10 MIM# 615577; Low serum IgG, IgA, IgM) PMID:24140114 PMID:24888602
- TFRC: green, (biallelic; Immunodeficiency 46, MIM#	616740; TFRC-related combined immunodeficiency MONDO:0014760) PMID:26642240 PMID:32851577
- ERBIN: amber, (monoallelic; Combined immunodeficiency, MONDO:0015131, ERBIN-related; Recurrent respiratory infections) PMID:28126831
- IRF4: green, (both monoallelic and biallelic; Immunodeficiency 131, MIM# 621097) PMID:29408330 PMID:36662884
- MCM10: amber, (biallelic; Immunodeficiency 80 with or without congenital cardiomyopathy MONDO:0030266)
- POLD2 (DNA polymerase delta 2, accessory subunit): amber, (biallelic; Non-severe combined immunodeficiency due to polymerase delta deficiency MONDO:0800145; Low CD4 T cells) PMID:31449058 PMID:36528861
- GINS1: green, (biallelic; Immunodeficiency 55, MIM#617827) PMID:28414293
- WIPF1: green, (biallelic; Wiskott-Aldrich syndrome 2 MIM# 614493; Reduced T cells) PMID:22231303 PMID:27742395
- LIG4: green, (biallelic; LIG4 syndrome MIM# 606593; T-/B- lymphocytopaenia) PMID:27717373 PMID:10911993
- POLA1: green, (x-linked; X-linked reticulate pigmentary disorder MONDO:0010523) PMID:27019227
- RAG1: green, (biallelic; Recombinase activating gene 1 deficiency MONDO:0000572) PMID:16276422 PMID:18463379
- POLD3: amber, (biallelic; Immunodeficiency 122, MIM# 620869) PMID:38099988 PMID:37030525
- FOXI3: amber, (monoallelic; thymic dysplasia MONDO:0004195) PMID:35987349 PMID:31600545
- CARD11: green, (both monoallelic and biallelic; Immunodeficiency 11A, autosomal recessive, MIM# 615206; Immunodeficiency 11B with atopic dermatitis, autosomal dominant, MIM# 617638) PMID:23561803 PMID:12818158
- IVNS1ABP: green, (monoallelic; Immunodeficiency 70, MIM#618969) PMID:32499645
- RECQL4: green, (biallelic; Rothmund-Thomson syndrome MONDO:0010002) PMID:21143835 PMID:26064716
- FCHO1: green, (biallelic; Immunodeficiency 76, MIM# 619164; Combined immunodeficiency) PMID:32098969 PMID:30822429
- RNU4ATAC: green, (biallelic; Lowry-Wood syndrome MIM#226960; Microcephalic osteodysplastic primordial dwarfism, type I MIM#210710) PMID:32048120 PMID:26522830
- ZAP70: green, (biallelic; Immunodeficiency 48, MIM# 269840; Autoimmune disease, multisystem, infantile-onset, 2, MIM# 617006) PMID:8124727 PMID:8202712
- LIG1: green, (biallelic; Combined immunodeficiency; Lymphopaenia) PMID:30395541
- TAPBP: amber, (biallelic; Bare lymphocyte syndrome, type I, MIM# 604571; MHC class I deficiency 3, MIM# 620814) PMID:38866210 PMID:12149238
- DNMT3B: green, (biallelic; Immunodeficiency-centromeric instability-facial anomalies syndrome 1 MIM# 242860; facial dysmorphic features) PMID:20587527 PMID:10555141
- IL21R: green, (biallelic; Immunodeficiency 56, MIM# 615207) PMID:33929673
- CIITA: green, (biallelic; Bare Lymphocyte Syndrome, type II, complementation group A MIM# 209920; varied ID) PMID:8402893 PMID:9099848
- SLC19A1: amber, (biallelic; Combined immunodeficiency, SLC19A1-related MONDO:0015131)
- MSN: green, (x-linked; Immunodeficiency 50, MIM#	300988) PMID:27405666
- IKZF2: green, (both monoallelic and biallelic (but biallelic mutations cause a more severe disease form); HELIOS deficiency MONDO:0800139) PMID:34826260 PMID:34826259
- TRAC: green, (biallelic; Immunodeficiency 7, TCR-alpha/beta deficient, MIM#615387; TCR-alpha-beta-positive T-cell deficiency, MONDO:0014160) PMID:21206088 PMID:41103553
- NFATC1 (nuclear factor of activated T cells 1): amber, (biallelic; Inborn error of immunity, MONDO:0003778, NFATC1-related; Combined Immune deficiency)
- MAGT1 (magnesium transporter 1): green, (x-linked; Immunodeficiency, X-linked, with magnesium defect, Epstein-Barr virus infection and neoplasia MIM# 300853; XMEN) PMID:24550228 PMID:31036665
- BCL11B: green, (monoallelic; Immunodeficiency 49, MIM#	617237; Intellectual developmental disorder with dysmorphic facies, speech delay, and T-cell abnormalities, MIM#	618092) PMID:29985992 PMID:27959755
- APOBEC2 (apolipoprotein B mRNA editing enzyme catalytic subunit 2): red, (biallelic; Inborn error of immunity, MONDO:0003778, APOBEC2-related) PMID:42247564
- TINF2: amber, (monoallelic; Dyskeratosis congenita, autosomal dominant 3, MIM# 613990; Revesz syndrome, MIM# 268130)
- RGS10: red, (biallelic; Immunodeficiency; short stature) PMID:34315806 PMID:34339853
- TTC7A: green, (biallelic; Gastrointestinal defects and immunodeficiency syndrome, 243150) PMID:30553809 PMID:28936210
- PMS2 (PMS1 homolog 2, mismatch repair system component): amber, (biallelic; Mismatch repair cancer syndrome, MIM# 276300)
- CD3G: green, (biallelic; Immunodeficiency 17, CD3 gamma deficient MIM# 615607; immune deficiency) PMID:2872416 PMID:1635567
- KMT2A: amber, (monoallelic; Wiedemann-Steiner syndrome MIM#605130) PMID:32048120 PMID:28623346
- IL6R: green, (biallelic; Recurrent pyogenic infections, cold abscesses; High circulating IL-6 levels) PMID:31235509 PMID:39277818
- ADA: green, (biallelic; Severe combined immunodeficiency due to ADA deficiency, MIM# 102700; MONDO:0007064) PMID:3007108 PMID:3475710
- IKBKB: green, (both monoallelic and biallelic; Immunodeficiency 15A, autosomal dominant, MIM# 618204; Immunodeficiency 15B, autosomal recessive, MIM# 615592) PMID:30337470 PMID:25216719
- CRACR2A: red, (biallelic; primary immunodeficiency disease, MONDO:0003778, CRACR2A-associated; late onset combined immunodeficiency)
- ASXL1: red, (biallelic; Combined immunodeficiency, MONDO:0015131, ASXL1-related) PMID:40742536
- RAG2: green, (biallelic; Recombinase activating gene 2 deficiency MONDO:0000573) PMID:9630231 PMID:11313270
- TGFBR2: green, (monoallelic; Loeys-Dietz syndrome 2 MIM#610168) PMID:24333532 PMID:23884466
- TPP1: red, (biallelic; Hoyeraal-Hreidarsson syndrome) PMID:25233904
- LRBA: green, (biallelic; Immunodeficiency, common variable, 8, with autoimmunity MIM# 614700; Normal-decreased CD4 numbers) PMID:22608502 PMID:22721650
- CCBE1 (collagen and calcium binding EGF domains 1): green, (biallelic; Hennekam lymphangiectasia- lymphoedema syndrome MIM# 235510; lymphangiectasia and lymphoedema) PMID:19935664 PMID:19911200
- NOP10: red, (biallelic; Dyskeratosis congenita, autosomal recessive 1, MIM#224230) PMID:17507419
- RTEL1: green, (both monoallelic and biallelic; Dyskeratosis congenita, autosomal dominant 4 MIM# 615190; Dyskeratosis congenita, autosomal recessive 5 MIM# 615190) PMID:20301779 PMID:23329068
- EPG5: green, (biallelic; Vici syndrome, MIM# 242840) PMID:23222957 PMID:26917586
- BCL10: green, (biallelic; Immunodeficiency 37, MIM# 616098) PMID:25365219 PMID:32008135
- SP110: green, (biallelic; Hepatic veno-occlusive disease with immunodeficiency MIM#235550; Hepatic veno-occlusive disease) PMID:20301448 PMID:31721003
- AK2: green, (biallelic; Reticular dysgenesis MIM# 267500; Combined immunodeficiency) PMID:19043417 PMID:19043416
- PI4KA (phosphatidylinositol 4-kinase alpha): amber, (biallelic; Gastrointestinal defects and immunodeficiency syndrome 2, MIM# 619708) PMID:34415310
- TBCE: green, (biallelic; Hypoparathyroidism-retardation-dysmorphism syndrome, MIM# 241410)
- MCM4: amber, (biallelic; Immunodeficiency 54 MIM# 609981; Decreased NK cell number and function) PMID:22354167 PMID:22354170
- SASH3 (SAM and SH3 domain containing 3): green, (x-linked; Immunodeficiency 102, MIM# 301082) PMID:33876203
- NHP2: green, (biallelic; Dyskeratosis congenita, autosomal recessive 2 MIM# 613987; Shortened telomeres) PMID:20301779 PMID:18523010
- SPINK5: green, (biallelic; Netherton syndrome MIM# 256500; Low switched and non-switched B cells) PMID:33534181 PMID:20657595
- ATM: green, (biallelic; Ataxia-telangiectasia MIM# 208900; Progressive T cell decrease, poor T-cell proliferation to mitogens) PMID:20301790 PMID:27884168
- RFXAP: green, (biallelic; Bare lymphocyte syndrome, type II, complementation group D MIM# 209920; Low CD4+ T cells) PMID:9118943 PMID:32875002
- POLE2: red, (biallelic; Combined immunodeficiency MONDO:0015131, POLE2-related) PMID:26365386
- ITK: green, (biallelic; Lymphoproliferative syndrome 1 MIM# 613011; Lymphadenopathy) PMID:19425169 PMID:22289921
- ERCC6L2: green, (biallelic; Bone marrow failure syndrome 2, MIM#	615715) PMID:24507776 PMID:27185855
- IKBKG: green, (x-linked; Ectodermal dysplasia and immunodeficiency 1 MIM# 300291; Immunodeficiency 33 MIM# 300636) PMID:11242109 PMID:11047757
- MALT1 (MALT1 paracaspase): green, (biallelic; Immunodeficiency 12 MIM# 615468; poor T-cell proliferation) PMID:23727036 PMID:24332264
- FOXN1 (forkhead box N1): green, (both monoallelic and biallelic; T-cell immunodeficiency, congenital alopecia, and nail dystrophy, autosomal recessive MIM# 601705; T-cell lymphopenia, infantile, with or without nail dystrophy) PMID:31447097 PMID:18339010
- BLM: green, (biallelic; Bloom Syndrome MIM# 210900; Short stature, dysmorphic facies) PMID:17407155 PMID:9285778
- STIM1: green, (biallelic; Immunodeficiency 10, MIM# 612783) PMID:31448844
- UNC119: red, (monoallelic; ?Immunodeficiency 13 MIM#615518) PMID:22184408
- RFX5: green, (biallelic; Bare lymphocyte syndrome, type II, complementation group C MIM# 209920; Bare lymphocyte syndrome, type II, complementation group E MIM# 209920) PMID:9401005 PMID:29527204
- TERT (telomerase reverse transcriptase): amber, (both monoallelic and biallelic; {Dyskeratosis congenita, autosomal dominant 2}, MIM# 613989; {Dyskeratosis congenita, autosomal recessive 4}, MIM# 613989)
- IL7: green, (biallelic; Combined immunodeficiency, MONDO:0015131, IL7-related)
- PRIM1: green, (biallelic; Primordial dwarfism-immunodeficiency-lipodystrophy syndrome, MONDO:0859276) PMID:33060134 PMID:38773012
- DSG1: green, (biallelic; severe dermatitis-multiple allergies-metabolic wasting syndrome	MONDO:0014218) PMID:23974871 PMID:32126589
- IL21: red, (unknown; Immunodeficiency, common variable, 11, MIM# 615767) PMID:24746753
- SKIC2 (SKI2 subunit of superkiller complex): green, (biallelic; Trichohepatoenteric syndrome 2, MIM#	614602; Respiratory infections) PMID:22444670
- NFKBIA: green, (monoallelic; Ectodermal dysplasia and immunodeficiency 2 MIM# 612132; Ectodermal dysplasia) PMID:28597146 PMID:23864385
- SIT1: red, (biallelic; Inborn error of immunity, MONDO:0003778, SIT1-related)
- DCLRE1C: green, (biallelic; Severe combined immunodeficiency due to DCLRE1C deficiency, MONDO:0011225)
- KMT2D: green, (monoallelic; Kabuki syndrome 1 MIM#147920) PMID:31363182 PMID:32048120
- DOCK2: green, (biallelic; Immunodeficiency 40 MIM# 616433; T/B-cell lymphopaenia) PMID:26083206 PMID:29204803
- RFXANK: green, (biallelic; MHC class II deficiency, complementation group B MIM# 209920; Bare Lymphocyte Syndrome, type II, complementation group B) PMID:12618906
- STAT3: green, (monoallelic; Hyper-IgE recurrent infection syndrome MIM# 147060; Autoimmune disease, multisystem, infantile-onset, 1 MIM# 615952) PMID:17881745 PMID:14566054
- GINS4: amber, (biallelic; combined immunodeficiency MONDO:0015131) PMID:36345943 PMID:39914554
- TOM1: amber, (monoallelic; Immunodeficiency 85 and autoimmunity, MIM#	619510) PMID:31263572
- CTPS1: green, (biallelic; Immunodeficiency 24, MIM# 615897; Recurrent/chronic bacterial and viral infections (EBV, VZV)) PMID:24870241
- IKZF3: green, (monoallelic; Immunodeficiency 84, MIM#	619437) PMID:34155405 PMID:34694366
- CD40LG: green, (x-linked; Immunodeficiency, X-linked, with hyper-IgM MIM# 308230; Severe opportunistic infections (recurrent), idiopathic neutropaenia) PMID:7679801 PMID:7679206
- B2M: amber, (biallelic; Immunodeficiency 43 MIM# 241600; Sinopulmonary infections) PMID:4186801 PMID:16549777
- CD27: green, (biallelic; Lymphoproliferative syndrome 2; CD27-deficiency MIM# 615122) PMID:22197273 PMID:22801960
- LCK: green, (biallelic; Immunodeficiency 22 MIM# 615758; Recurrent infections) PMID:22985903 PMID:1579166
- REL: green, (biallelic; Immunodeficiency 92, MIM# 619652; Combined immunodeficiency) PMID:42117340 PMID:31103457
- FLT3LG: amber, (biallelic; ?Immunodeficiency 125 MIM#620926) PMID:10828034 PMID:38701783
- RNF31: green, (biallelic; Immunodeficiency 115 with autoinflammation, MIM# 620632) PMID:26008899 PMID:30936877
- GUK1: amber, (biallelic; Mitochondrial DNA depletion syndrome 21, MIM# 621071) PMID:39230499
- FAT4: green, (biallelic; Hennekam lymphangiectasia-lymphedema syndrome 2, MIM#	616006; Low/variable T and B cells)
